Gene list: PMC6834478 F2
Species: Homo sapiens
Database: Enrichr library PFOCR Pathways 2023
Study: PMC6834478
Set type: genes read from a pathway figure of a published paper
Resource: https://pfocr.wikipathways.org/

Genes (10):
DEPTOR MLST8 MTOR PML PTEN RHEB RICTOR TSC1 TSC2 TTI1
